# Histiocytoid Cardiomyopathy

Organism: Homo sapiens
Source: DisGeNET, all sources
Class: Disease or Syndrome

Score 0.3 or more (2):
MT-CYB, NDUFB11

Score 0.1 to 0.3 (4):
COX7B HCCS MT-ATP6 MT-ATP8

Score below 0.1, mostly text-mined (6):
- NDUFB9 (NADH:ubiquinone oxidoreductase subunit B9)
- S100A8 (S100 calcium binding protein A8)
- S100A9 (S100 calcium binding protein A9)
- IL33R (interleukin 33 receptor)
- KIF20A (kinesin family member 20A)
- IL33 (interleukin 33)

UMLS: C1708371
